HK2 (hexokinase 2)
Homo sapiens, TransmiR v3, ChIP-seq

Level 1: binding at a predicted promoter (3):
hsa-mir-4485, hsa-mir-12136, hsa-mir-8089
